Phenotype: Increased blood pressure
Species: Homo sapiens
Database: Human Phenotype Ontology gene annotations
Description: Abnormal increase in blood pressure. An individual measurement of increased blood pressure does not necessarily imply hypertension. In practical terms, multiple measurements are recommended to diagnose the presence of hypertension.
Identifier: HP:0032263
Synonyms: Increased BP
Parent terms: is a Abnormal systemic blood pressure
Child terms with annotated genes: Hypertension (456); Portal hypertension (83); Elevated systolic blood pressure (12); Elevated mean arterial pressure (8); Elevated diastolic blood pressure (12)
Further genes annotated only to more specific terms: 524

Genes with this phenotype in their diseases (3):
- ERCC6 (ERCC excision repair 6, chromatin remodeling factor): Cockayne syndrome type 3 (ORPHA:90324, occasional)
- ERCC8 (ERCC excision repair 8, CSA ubiquitin ligase complex subunit): Cockayne syndrome type 3 (ORPHA:90324, occasional)
- RNU7-1 (RNA, U7 small nuclear 1): Aicardi-Goutieres syndrome 9 (OMIM:619487, 1/16)
